microRNA set: positive regulation of nucleic acid-templated transcription (GO:1903508)
Species: Homo sapiens
Database: miEAA, GO Annotations indirect mature

microRNAs (46):
- hsa-let-7a-2-3p
- hsa-let-7c-3p
- hsa-let-7g-3p
- hsa-miR-1180-3p
- hsa-miR-1185-1-3p
- hsa-miR-1185-2-3p
- hsa-miR-1233-5p
- hsa-miR-1249-5p
- hsa-miR-1264
- hsa-miR-1301-3p
- hsa-miR-134-3p
- hsa-miR-29b-2-5p
- hsa-miR-331-3p
- hsa-miR-335-5p
- hsa-miR-3657
- hsa-miR-4313
- hsa-miR-4433a-5p
- hsa-miR-4433b-5p
- hsa-miR-4455
- hsa-miR-4648
- hsa-miR-4652-3p
- hsa-miR-4654
- hsa-miR-4743-3p
- hsa-miR-4769-5p
- hsa-miR-4795-5p
- hsa-miR-493-5p
- hsa-miR-520d-5p
- hsa-miR-524-5p
- hsa-miR-609
- hsa-miR-6515-5p
- hsa-miR-662
- hsa-miR-6715a-3p
- hsa-miR-6715b-3p
- hsa-miR-6748-5p
- hsa-miR-6757-5p
- hsa-miR-6772-5p
- hsa-miR-6778-5p
- hsa-miR-6797-5p
- hsa-miR-6798-5p
- hsa-miR-6846-3p
- hsa-miR-6859-3p
- hsa-miR-7114-5p
- hsa-miR-8069
- hsa-miR-874-5p
- hsa-miR-93-5p
- hsa-miR-96-5p
